# 4-hydroxymandelate synthase activity

Organism: Xenopus tropicalis
Source: Gene Ontology annotations
Aspect: molecular function
Evidence codes: IBA biological aspect of ancestor

Catalysis of the reaction: 4-hydroxyphenylpyruvate + O2 = 4-hydroxymandelate + CO2.

Genes annotated directly (1):
- hpdl (4-hydroxyphenylpyruvate dioxygenase like): enables, IBA

Identifier: GO:0050585
Parent terms: is a oxidoreductase activity, acting on single donors with incorporation of molecular oxygen, incorporation of two atoms of oxygen
